Organism: Xenopus laevis
Source: Alliance of Genome Resources disease annotations
Evidence codes: IEA electronic annotation

Associated genes (2):
- atrx.L (ATRX chromatin remodeler L homeolog): implicated via orthology, IEA based on ATRX (Hsa)
- atrx.S (ATRX chromatin remodeler S homeolog): implicated via orthology, IEA based on ATRX (Hsa)

Disease: X-linked intellectual disability-hypotonic facies syndrome-1
A syndromic X-linked intellectual disability that is characterized primarily by severely impaired intellectual development, dysmorphic facies, and a highly skewed X-inactivation pattern in carrier women and that has material basis in mutation in the ATRX gene on chromosome Xq13. This now comprises several syndromes previously reported separately, including Carpenter-Waziri syndrome, Holmes-Gang syndrome, and Smith-Fineman-Myers syndrome.
Identifier: DOID:0080982
Synonyms: Carpenter-Waziri syndrome; Chudley-Lowry-Hoar syndrome; Chudley-Lowry syndrome; Chudley mental retardation syndrome; Chudley syndrome 1; Holmes-Gang syndrome
Parent terms: is a syndromic X-linked intellectual disability; is a hypogonadism; is a Growth Disorders; is a Deafness
